ZFP3 (ZFP3 zinc finger protein)
Homo sapiens, ChEA3 tissue library, circulatory

Content: genes co-expressed with the factor in samples of this tissue

Co-expressed genes (300):
ZNF532, ZNF790, KLF11, MEF2A, CRTC3, EPB41L4A, QKI, DCAF10, CPEB3, LATS1, WAC, PABIR1, GAB3, GOSR1, SOS1, CCSER2, EPM2AIP1, ZKSCAN8, NFXL1, XAF1, SCAF8, PROX1, KMT2A, MSL2, DMD,
POGZ, MARK1, AFF3, MED13L, TRIM44, ZNF507, RP11-213G2.3, GATAD1, KAT6B, ZKSCAN1, HEATR4, SP1, PARP6, GARNL3, DYRK1A, DPY19L2P1, ZNF91, FNTA, AGO4, PRDM2, SEPSECS, KANSL1L, WNK1, HDAC4, ZNF782,
NHLRC2, PCM1, REEP1, ATXN2, TJP1, PPP1R12B, MAOB, CLASP1, LRRC77P, SECISBP2, DPY19L2, DENND5B, IFIT1B, EIF2AK2, ZC3H6, TTC7B, RBM33, PIAS1, FILIP1L, TTBK2, LDHAL6CP, MX2, TDRD3, STK33, ATE1,
RCAN2, NBEA, WASL, ZNF780B, ZBTB26, BCO2, PBX1, CERS6, SORBS2, PRKAA2, ABI2, MLLT10, TLCD5, STOM, ZNF24, CORIN, PCDHGB6, NFX1, EPC2, GTF2IRD2B, RCOR3, UBN2, GUCY1A1, CIPC, SYNPO2L,
CREB1, ZNF606, MYO15B, ABLIM1, GAB1, DLG2, ZNF280D, AEBP2, FPGT-TNNI3K, TTN, PPM1L, LDB3, JAK2, EPM2A, GUCY2C, DNAH12, NR3C2, OTUD4, NCOA1, COBLL1, L3MBTL4, NEBL, CREBBP, HECTD2, BICRAL,
STRN, CCDC146, KLF3, BAZ2B, ANO5, MBTD1, PPP1R3A, SOX6, STOX2, ANKRD17, ELK4, BKGD, PDE3A, CBFA2T3, LIN7A, TRDN, ZNF441, FCHSD2, BPTF, TLCD4, HEMK2, SLC6A13, ATF7IP, ZNF510, ZNF704,
MYLK4, UBR3, SRRM2, CEP112, CYP2J2, TAPT1, SPINK7, SYT16, E2F5, ZSCAN30, SLC25A27, MYOM3, ZNF678, TOGARAM1, AC074367.1, PLCXD3, NEK9, LRIG2, RBAK, MLIP, ATP1A2, SAMHD1, SLF2, ZNF559, RYR2,
KALRN, PPFIBP1, ALPK3, ZNF480, FOXJ3, LGALS8, EP300, PGM5, CASQ2, IRAK4, PER3, SLC27A6, FYTTD1, TASOR, IREB2, KIAA0825, ZNF445, CCDC141, MPPED2, C10orf71, TMEM192, ZMYM2, NFIB, LRRC53, PTP4A3,
SOX5, PPP1R9A, RABGAP1L, MAN1C1, SUPT20H, ZMYND11, SLC8A1, ZNF529, AP000857.2, MB, SOS2, RUNX1T1, MED13, ATAD2B, TBCEL, MCPH1, STXBP4, SCAF11, KLF12, ZNF791, MTCO3P35, HSD3B1, USF3, NFIA, LRRC9,
TNNI3K, PIK3R3, PLN, RGS6, EIF4E3, CACNA1C, MTND1P21, ZCCHC2, SLC33A1, FOXN3, UBXN7, RNF152, MYH14, TPH2, NEB, ZNF677, RBPMS2, OPHN1, ZNF140, MLYCD, ZNF106, KLHL24, MIPEPP1, MTCYBP32, KMT5B,
AVL9, POF1B, ARID1B, ZNF621, RNF111, NR2C2, MTND1P16, ITSN2, N4BP1, RC3H2, TNNT2, AC005477.1, SEMA6A, ARHGEF9, USH2A, RNF38, ARHGEF6, ZNF37A, SPATA6, AFF1, IFIT2, ZNF680, USP49, B3GAT1, FAM241A,
SP110, CLK4, DISC1, KRABD5, DDX17, R3HDM2, GPATCH8, ZFP14, ADPRHL1, SRL, ERAP1, HIPK3, LRRC7, LMAN1L, ASB4, CTD-2245F17.3, ZNF660, KLF8, ZBTB44, DTX3L, RP11-74M13.4, LRRC39, FCHO2, KIAA1143, ATP2A2
